Organism: Mus musculus
Source: Mouse Genome Informatics, Mammalian Phenotype annotations of single-gene genotypes

Genes whose perturbation gives this phenotype (6):
- Gm41610 (predicted gene, 41610): Gm41610<em1Scrp>/Gm41610<em1Scrp> PMID:33568531
- Irf1 (interferon regulatory factor 1): Irf1<tm1Cwe>/Irf1<tm1Cwe> PMID:12807824
- Nlrp3 (NLR family, pyrin domain containing 3): Nlrp3<tm3.1Hhf>/Nlrp3<+> PMID:22558291
- Retnlb (resistin like beta): Retnlb<tm1Lex>/Retnlb<tm1Lex> PMID:27397737
- Sting1 (stimulator of interferon response cGAMP interactor 1): Sting1<em1Jmin>/Sting1<+> PMID:28951494
- Zfp35 (zinc finger protein 35): Zfp35<tm1Naka>/Zfp35<tm1Naka> PMID:19783676

Phenotype: increased circulating interleukin-13 level
increase in the amount in the blood of a cytokine synthesized by T-cells that produces proliferation, immunoglobulin isotype switching, and immunoglobulin production by immature B-cells, and appears to play a role in regulating inflammatory and immune responses
Identifier: MP:0008608
Synonyms: increased circulating IL-13 level; increased circulating IL13 level
Parent terms: is a abnormal circulating interleukin-13 level; is a increased circulating interleukin level; is a increased interleukin-13 level
